# nucleosome array spacer activity

Organism: Xenopus tropicalis
Source: Gene Ontology annotations
Aspect: molecular function
Evidence codes: IBA biological aspect of ancestor

A histone octamer slider activity that spaces nucleosomes along chromosomal DNA. This activity is involved in assembling chromatin in uniform nucleosome arrays to regulate transcription by RNA polymerases I, II, and III, as well as DNA replication, recombination and repair.

Genes annotated directly (3):
- smarca2 (SWI/SNF related BAF chromatin remodeling complex subunit ATPase 2): enables, IBA
- smarca4 (SWI/SNF related BAF chromatin remodeling complex subunit ATPase 4): enables, IBA
- smarcad1 (SNF2 related chromatin remodeling ATPase with DExD box 1): enables, IBA

Identifier: GO:0140750
Synonyms: nucleosome array spacing activity
Parent terms: is a histone octamer slider activity
